Transcription factor: BPTF (bromodomain PHD finger transcription factor)
Species: Homo sapiens
Database: ChEA3 tissue library, ovary
Content: genes co-expressed with the factor in samples of this tissue

Co-expressed genes (300):
IGHV3-35, PRRC2C, TRIM60P14, DQX1, SOX30, OR5P2, BOD1L1, CEP95, RP11-578C11.2, TRDJ2, OR7A10, OR7E4P, TRAJ22, RANBP2, TRBV25OR9-2, GRIK1, BMS1P12, HELZ, KRTAP15-1, TRAJ56, CLHC1, DEFT1P, CENPF, SLC17A8, ITGB1P1,
CEP170, MAGEC1, OR51V1, OR4P1P, RESP18, OR4C48P, BSPH1, RP11-454P7.1, CHEK2P4, RP11-15J10.1, ANKRD36B, OR8G2P, HEPACAM2, RP11-812E19.5, CASQ1, MRRFP1, RP11-337A23.5, CYP2A13, IFNA17, OR10G9, AC011330.5, TRAJ26, SCN3A, RP11-170L3.6, CFTRP1,
GU182355.5, TRAJ20, RP11-467L19.6, ATRX, WDR27, ZNF859P, LIM2, TRDJ3, OR4A13P, DEFB117, OR4K14, DEFB127, RB1, OR8H2, CENPE, TRAJ12, AC005102.1, IGHV3-36, TPR, AC005488.11, CIP2A, TRAV12-1, BRCA2, RP4-576H24.2, KRTAP29-1,
DPY19L1P1, TRAJ59, PROSER1, OR7E1P, KRTAP9-7, GOLGA4, RP11-955H22.2, OR8K5, TRAJ37, ANO2, DHRS4L1, RP11-51L5.5, LUZP2, RP11-241F15.1, RP11-123K3.4, TRBV29-1, OR6C65, GK2, RP11-483E23.9, RP11-366M4.11, SIGLEC28P, OR8G3, IFNA21, TJP1, CCDC162P,
F8A1, ACOXL, PANX3, TRAJ45, KRTAP19-4, TRAJ36, LRRCC1, ZFC3H1, ACRV1, VWA8P1, CPAP, OR7E163P, TRAV7, CRYZP2, MS4A6E, VWC2, MTCYBP3, TRBV21OR9-2, OR5M10, AC018892.8, OR8U3, OR7E37P, CHD7, RAD50, ZNF519P3,
NRBF2P4, MYCBP2, PDS5B, CD200R1L, RP11-629O19.1, RP11-252P18.1, GS1-388B5.3, KIR2DL3, GUSBP2, OR10G2, TRAV41, VN1R6P, RP11-56P9.4, OR6M2P, KRTAP6-2, POM121L2, TRAV11, CFTRP2, CT476828.11, CT476828.22, KMT2E, CWF19L2, RP11-107C16.2, QSER1, IGHV1OR16-3,
RP11-452N17.1, CNTRL, AC002075.3, PRDM8, OMG, TRGJP, GML, TOP2B, OR8K3, SMG1, OR6X1, ENPP7P8, NUTM2HP, OR10D4P, NBPF17P, AC008834.2, NXPE2, TRAV35, KRTAP19-3, ESRRAP1, OR7E160P, KIF20B, OR4C4P, TRAV9-1, CFTRP3,
UACA, CTB-56J15.1, EFCAB8, C5orf47, TRIM31, KRTAP27-1, TRPC6P1, AC092651.1, RP11-589F4.2, GPR33, RP11-293F5.8, KMT2A, RP11-618I10.2, OR4C45, THSD7A, TRGJP1, DRD3, TRAV8-7, AC009237.10, RP11-621H8.2, CH17-132F21.4, RP11-728L1.1, FXYD6P3, KRTAP9-4, RP11-286B5.1,
CTD-2132H18.3, RP11-400K9.2, RP11-360K13.2, UMOD, SPATA19, MARK2P13, HMGB1P1, PRPF38AP2, CTD-3107M8.1, OR2L3, PRAMEF14, SNURFL, FNTAP1, STKLD1, OR4C11, CEP290, UTRN, KRT35, OR1D4, TRAJ6, IQCF2, RSPH10B2, OR2L6P, NFYAP1, AC016561.1,
TEX13A, AC108938.3, XXBAC-BPG299F13.16, EIF4A2P1, OR1F2P, GJE1, AP000648.3, RP11-66N5.2, AC244489.1, SMARCC1, RP1-152L7.9, AC009237.13, ZNG1E, NXPE1, RP13-228J13.5, IQSEC2, RP11-460N11.2, OR6Q1, LINC00328-2P, RP3-509I19.1, NPIPB1P, RP3-407E4.4, OLFML2B, HMGB3P4, LRRC37A9P,
ROCK1, MTND4P14, RP11-585F1.6, PRDM2, RP11-44F14.4, DEFB112, HNRNPA3P5, KIAA0586, RGPD6, GLYATL1P4, RP4-613B23.5, ERCC6, CEP170P1, OR2AJ1, RP11-214K3.5, RP3-476K8.4, EEF1DP7, FAM74A3, CKAP2, OR51J1, TAS1R2, SLC5A4, MAPK6P3, DEFB107A, RP11-1134I14.2,
ZNF280C, TRIM49B, STK31, LIAS, RP11-583F2.1, KIR2DL2, GJA10, ZNF169, C5orf52, OR10G1P, CEP152, OR5M8, IGKV2OR2-1, OR51F1, KIR2DL5B, OR5D2P, DEFB114, OR5H6, IGHV3OR16-11, INTS4P1, KRT39, OR4C12, OR7E129P, CA5AP1, DEFB108E
